GO term: ubiquitin binding
Species: Canis lupus familiaris
Database: Gene Ontology annotations
Description: Binding to ubiquitin, a protein that when covalently bound to other cellular proteins marks them for proteolytic degradation.
Identifier: GO:0043130
Parent terms: is a ubiquitin-like protein binding
Child terms with annotated genes: linear polyubiquitin binding (2)
Aspect: molecular function
Evidence codes: IBA biological aspect of ancestor; IEA electronic annotation; ISS sequence or structural similarity

Genes annotated directly (4):
- DNAAF10 (dynein axonemal assembly factor 10): enables, IBA
- MDM2 (MDM2 proto-oncogene): enables, ISS
- UBXN10 (UBX domain protein 10): enables, IBA
- UEVLD (UEV and lactate/malate dehyrogenase domains): enables, IBA

Genes annotated directly: enables, IEA (55):
A0A8I3S1W0, A0A8I3S7E8, ADRM1, AMFR, AUP1, BIRC2, CUEDC1, CUEDC2, DHX16, FAAP20, FBXO7, FBXW7, GGA1, GGA2, GGA3, HDAC6, ILRUN, JARID2, KLF1, LOC119877539, N4BP1, NBR1, NEDD4, NOD1, NOD2,
NPLOC4, NUP62, OTUB2, PLAA, PRKN, RBCK1, REV1, RNF168, RNF31, SHARPIN, SMARCAD1, SPRTN, STAM, STAM2, TAB2, TAB3, TOLLIP, TOM1, TOM1L1, TOM1L2, TP53INP2, TRIM32, UBR5, UBXN8, USP13,
USP16, USP5, VPS36, WDR48, ZFAND2B

Genes annotated directly: enables, IEA; IBA (5):
ASCC2, HGS, LOC102154185, UBAP1, UBAP1L

Genes annotated directly: enables, IBA; IEA (12):
FAF1, FAF2, LOC119865231, MARCHF7, NSFL1C, OTUB1, RAD23A, RAD23B, TSG101, UBXN11, UBXN2B, VPS28

Further genes annotated to more specific terms (1):
IKBKG
